Organism: Homo sapiens
Source: Harmonizome dataset HuGE Navigator Gene-Phenotype Associations
Set type: phenotype
Association: gene-phenotype associations by automated GWAS curation
Measurement: genetic association by text-mining

Genes (17):
BDNF BRAF ETV5 FTO GHR GHSR GNPDA2 HRAS KCTD15 KRAS MC4R NEGR1 NOD2 PTPN11 RAF1 SOS1 TMEM18

Gene set: Failure to Thrive
Failure to thrive (FTT) refers to a child whose physical growth is substantially below the norm. (Human Phenotype Ontology, HP_0001508)
